PMC3360922 F1
Homo sapiens, Enrichr library PFOCR Pathways 2023

Study: PMC3360922
Set type: genes read from a pathway figure of a published paper
Resource: https://pfocr.wikipathways.org/

Genes (13):
FECH, VHL, HAMP, BMP6, ATP4A, TRF, STAT5B, HFE, TMPRSS6, NDFIP1, NME1, TFR2, TF
